negative regulation of cell division (GO:0051782)
Rattus norvegicus, miEAA, GO Annotations indirect mature

microRNAs (4):
- rno-let-7a-5p
- rno-miR-17-5p
- rno-miR-18a-5p
- rno-miR-20a-5p
